Set: GOBP_MEIOSIS_I_CELL_CYCLE_PROCESS
Species: Homo sapiens
Database: MSigDB 2026.2.Hs, GO biological process
Description: meiosis I cell cycle process
Exact source: GO:0061982

Members (131):
C14orf39, MUS81, STAG3, CCNA1, PTTG1, DMC1, SLC2A8, MEI1, NDC80, SKP1, EME2, SUN1, CCNB1IP1, PTTG3P, BRCA2, SLC25A31, C1orf146, ZCWPW1, TERB1, DNMT3L, MLH1, UBR2, MLH3, TEX19, BRME1,
BTBD18, BAG6, FANCD2, MYBL1, STK35, PSMC3IP, ANKRD31, ZSWIM7, TEX11, BRIP1, CDC25A, CENPS, SPATA22, CDC20, SYCP1, RMI1, SYCE3, RPL10L, PTTG2, TRIP13, REC8, SPIDR, FBXO47, MAPK15, ANKLE1,
HORMAD1, MOV10L1, PKMYT1, MSH4, ATM, M1AP, CENPX, HORMAD2, MSH5, MEIOC, PRDM9, REC114, FOXJ2, EME1, FIGNL1, GSK3B, C9orf78, IHO1, RAD51B, PSMA8, FIRRM, SYCP3, TOP2B, MAJIN, SHOC1,
SLX4, SGO1, SYCP2, RAD51AP1, SWI5, TEX15, CNTD1, MSH6, RAD54L, SYCE1L, RAD51, MND1, RNF212B, P3H4, MEI4, SYCE1, HSF2BP, SIRT7, MEIKIN, MEIOB, PMS2, CDC25C, RAD51C, TEX12, RAD54B,
TOP2A, USP17L2, ZSCAN21, SGO2, WEE2, CDC25B, ZWINT, MRE11, REDIC1, TDRD9, SFR1, PDIK1L, FOXJ3, KASH5, DDX4, ERCC4, RAD51D, TOP6BL, TERB2, FANCM, RAD21, RNF212, ING2, TRIM75, SPO11,
HFM1, SYCE2, FMN2, KLHDC3, BRDT, RAD50
